# Oxytocin signaling pathway

Organism: Rattus norvegicus
Source: miEAA, KEGG mature

microRNAs (16):
- rno-miR-30e-5p
- rno-miR-143-3p
- rno-miR-181d-3p
- rno-miR-30c-5p
- rno-miR-141-3p
- rno-miR-133a-5p
- rno-miR-16-5p
- rno-miR-145-5p
- rno-miR-34a-5p
- rno-let-7a-5p
- rno-miR-26b-5p
- rno-miR-322-5p
- rno-miR-29a-3p
- rno-miR-290
- rno-miR-499-5p
- rno-miR-1-3p
